# GO0007584 response to nutrient

Organism: Rattus norvegicus
Source: miEAA, miRWalk GO mature

microRNAs (15):
rno-miR-1-3p, rno-miR-125a-5p, rno-miR-132-3p, rno-miR-133a-3p, rno-miR-15b-5p, rno-miR-16-5p, rno-miR-21-5p, rno-miR-27a-3p, rno-miR-27b-3p, rno-miR-290, rno-miR-292-5p, rno-miR-29b-3p, rno-miR-338-3p, rno-miR-494-3p, rno-miR-664-3p
